oxalate transmembrane transporter activity (GO:0019531)
Danio rerio, FishEnrichr library GO Molecular Function 2018

Set type: genes annotated to a Gene Ontology molecular function

Genes (9):
slc26a5, slc26a1, slc26a3.1, slc26a10, slc26a4, slc26a6.1, slc26a6l1, slc26a2, si:ch211-117c9
